Pneumonic Plague
Homo sapiens, DisGeNET, all sources

UMLS: C0524688
Class: Disease or Syndrome

Score below 0.1, mostly text-mined (8):
PLG CAMP IL1A IL1B TNFRSF9 MYD88 SLCO6A1 GSTK1
